# Malaligned carpal bone

Organism: Homo sapiens
Source: Human Phenotype Ontology gene annotations

Malalignement of carpal bone angles either with respect to each other, to the corresponding metacarpals or with respect to the wrist (radius and ulna).

Genes with this phenotype in their diseases (1):
- GDF5 (growth differentiation factor 5): fibular hypoplasia and complex brachydactyly (OMIM:228900, frequent)

Identifier: HP:0006092
Synonyms: Incorrect alignment of wrist bone
Parent terms: is a Abnormal carpal morphology
